Set: Rabies lyssavirus M2 protein
Species: Homo sapiens
Database: Enrichr library Virus-Host PPI P-HIPSTer 2020
Set type: human proteins that interact, or are predicted to interact, with a virus or viral protein
Resource: http://phipster.org/

Genes (9):
- TOM1 (target of myb1 membrane trafficking protein)
- GGA2 (golgi associated, gamma adaptin ear containing, ARF binding protein 2)
- HGS (hepatocyte growth factor-regulated tyrosine kinase substrate)
- STAM (signal transducing adaptor molecule)
- STAM2 (signal transducing adaptor molecule 2)
- TOM1L1 (target of myb1 like 1 membrane trafficking protein)
- GGA3 (golgi associated, gamma adaptin ear containing, ARF binding protein 3)
- TOM1L2 (target of myb1 like 2 membrane trafficking protein)
- GGA1 (golgi associated, gamma adaptin ear containing, ARF binding protein 1)
